Set: Primary Microcephaly
Species: Homo sapiens
Database: Harmonizome dataset DisGeNET Gene-Disease Associations
Link: https://www.disgenet.org/browser/0/1/0/C0431350
Set type: disease
Association: gene-disease associations curated from genetic association studies
Measurement: genetic association by data aggregation from genome-wide association and other genetic association studies

Genes (39):
AGMO ASPM ATR CDK5RAP2 CDK6 CENPE CEP135 CEP152 CEP63 CIT CPAP CTNNB1 DPP6 FKTN IER3IP1 INO80 KIF14 KNL1 MCPH1 NCAPD2 NDE1 OCLN OSGEP PHC1 PHGDH
PLK4 PNKP POC1A RBBP8 RTTN STIL TRMT10A TSEN15 TUBA3E TUBGCP3 TUBGCP5 TUBGCP6 WDR62 XRCC4
